GO term: regulation of ketone biosynthetic process
Species: Rattus norvegicus
Database: Gene Ontology annotations
Description: Any process that modulates the frequency, rate or extent of the chemical reactions and pathways resulting in the formation of a ketone, carried out by individual cells.
Identifier: GO:0010566
Parent terms: is a regulation of biosynthetic process; is a regulation of ketone metabolic process; is a regulation of small molecule metabolic process
Regulates: regulates ketone biosynthetic process
Child terms with annotated genes: regulation of ubiquinone biosynthetic process (2); regulation of aldosterone biosynthetic process (8); regulation of cortisol biosynthetic process (7); regulation of progesterone biosynthetic process (6); regulation of testosterone biosynthetic process (10)
Aspect: biological process
Evidence codes: IEA electronic annotation; ISO sequence orthology; ISS sequence or structural similarity

Genes annotated directly (1):
- Sirt5 (sirtuin 5): involved in, ISS; IEA; ISO

Further genes annotated to more specific terms (26):
Adck2, Akr1c3, Bglap, Bmp2, Bmp5, Bmp6, Clcn2, Cmtm2a, Creb1, Dab2, Dgkq, Dkk3, Dkkl1, Egr1, Fancd2os, Ggcx, Gprc6a, H6pd, Mir125a, Mir455, Ppargc1a, Pptc7, Prkg1, Prl, Rest,
Wnt4
